# ventricular cardiac muscle cell differentiation

Organism: Danio rerio
Source: FishEnrichr library Phenotype GeneRIF
Set type: genes linked to the term through PubMed papers that mention both

Genes (11):
tbx1, notch1a, kdm6bb, nkx2-5, nkx2.7, popdc2, serpine1, tbx5a, fosl2, kdm6ba, rock2a
